regulation of endocytic recycling
Drosophila melanogaster, Gene Ontology annotations

Any process that modulates the frequency, rate or extent of endocytic recycling.

Identifier: GO:2001135
Parent terms: is a regulation of intracellular transport; is a regulation of vesicle-mediated transport
Regulates: regulates endocytic recycling
Child terms with annotated genes: negative regulation of endocytic recycling (2); positive regulation of endocytic recycling (1)
Aspect: biological process
Evidence codes: IBA biological aspect of ancestor; IMP mutant phenotype

Genes annotated directly (3):
- gish (gilgamesh): involved in, IMP PMID:22391037
- mtm (myotubularin): involved in, IMP PMID:22648168; IMP PMID:36285521
- sp3 (spermathreecae): involved in, IBA

Further genes annotated to more specific terms (3):
- AP-1mu (Adaptor Protein complex 1, mu subunit)
- Osi17 (Osiris 17)
- RhoGAP68F (Rho GTPase activating protein at 68F)
